CHIME syndrome
Rattus norvegicus, Alliance of Genome Resources disease annotations

A syndrome characterized by colobomas, congenital heart defects, migratory ichthyosiform dermatosis, intellectual disability, and ear anomalies that has material basis in homozygous or compound heterozygous mutation in the PIGL gene on chromosome 17p11.2.

Identifier: DOID:0112152
Synonyms: CHIME; coloboma, congenital heart disease, ichthyosiform dermatosis, impaired intellectual development, and ear anomalies syndrome; coloboma, congenital heart disease, ichthyosiform dermatosis, intellectual disability, and ear anomalies (CHIME) syndrome; coloboma-congenital heart disease-ichthyosiform dermatosis-intellectual disability-ear anomalies syndrome; coloboma, congenital heart disease, ichthyosiform dermatosis, mental retardation, and ear anomalies syndrome; congenital disorder of glycosylation due to PIGL deficiency
Parent terms: is a autosomal recessive disease; is a intellectual disability; is a coloboma; is a congenital heart disease; is a ichthyosis; is a Neurocutaneous Syndromes; is a Conductive Hearing Loss
Evidence codes: IEA electronic annotation

Associated genes (1):
- Pigl (phosphatidylinositol glycan anchor biosynthesis, class L): implicated via orthology, IEA based on PIGL (Hsa)
